GO term: mesenchymal cell development
Species: Bos taurus
Database: Gene Ontology annotations
Description: The process aimed at the progression of a mesenchymal cell over time, from initial commitment of the cell to its specific fate, to the fully functional differentiated cell.
Identifier: GO:0014031
Parent terms: is a cell development; part of mesenchymal cell differentiation
Aspect: biological process
Evidence codes: IEA electronic annotation

Genes annotated directly: involved in, IEA (4):
- FOXC1 (forkhead box C1)
- HEYL (hes related family bHLH transcription factor with YRPW motif like)
- NOTCH1 (notch receptor 1)
- TBX20 (T-box transcription factor 20)
